Phenotype: liver development
Species: Danio rerio
Database: ZFIN single-gene phenotypes, by affected structure or process
Description: The process whose specific outcome is the progression of the liver over time, from its formation to the mature structure. The liver is an exocrine gland which secretes bile and functions in metabolism of protein and carbohydrate and fat, synthesizes substances involved in the clotting of the blood, synthesizes vitamin A, detoxifies poisonous substances, stores glycogen, and breaks down worn-out erythrocytes.
Identifier: GO:0001889
Parent terms: is a gland development; part of hepaticobiliary system development
Child terms with annotated genes: intrahepatic bile duct development (17); hepatocyte differentiation (4); determination of liver left/right asymmetry (47); liver morphogenesis (2)
Aspect: biological process

Genes whose perturbation gives this phenotype (52):
- dre-mir-731 (microRNA 731): (disrupted) AB + MO1-dre-mir-731 ZDB-PUB-200403-150
- nav3 (neuron navigator 3): (disrupted) s870Tg + MO1-nav3 ZDB-PUB-110511-16; (disrupted) s870Tg + MO2-nav3 ZDB-PUB-110511-16
- ppp1cb (protein phosphatase 1, catalytic subunit, beta isozyme): (disrupted) AB + MO1-ppp1cb ZDB-PUB-080915-1
- npas4l (neuronal PAS domain protein 4 like): (arrested) npas4l<s5/s5>; gz15Tg/gz15Tg ZDB-PUB-080922-7; (arrested) npas4l<s5/s5>; gz15Tg/gz15Tg; y1Tg ZDB-PUB-080922-7
- atp1a2a (ATPase Na+/K+ transporting subunit alpha 2a): (disrupted) TL + MO1-atp1a2a ZDB-PUB-070504-2; (disrupted) TL + MO2-atp1a2a ZDB-PUB-070504-2
- hdac1 (histone deacetylase 1): (paedomorphic growth) gz15Tg + MO1-hdac1 ZDB-PUB-080331-6
- klf6a (KLF transcription factor 6a): (disrupted) WT + MO3-klf6a ZDB-PUB-100504-13
- cebpa (CCAAT enhancer binding protein alpha): (process quality) cebpa<rj31/rj31> ZDB-PUB-151030-9
- mphosph10 (M-phase phosphoprotein 10 (U3 small nucleolar ribonucleoprotein)): (delayed) mphosph10<zju10/zju10> ZDB-PUB-190219-8
- epcam (epithelial cell adhesion molecule): (disrupted) epcam<hi2151Tg>; as3Tg ZDB-PUB-130403-19; (disrupted) as3Tg + MO1-epcam ZDB-PUB-130403-19
- nr5a2 (nuclear receptor subfamily 5, group A, member 2): (decreased process quality) nr5a2<oz3/oz3> ZDB-PUB-160731-1; (decreased process quality) nr5a2<oz3/+> ZDB-PUB-160731-1
- cpsf4 (cleavage and polyadenylation specific factor 4): (delayed) cpsf4<hi1Tg/hi1Tg> ZDB-PUB-961219-19
- met (MET proto-oncogene, receptor tyrosine kinase): (disrupted) AB + MO5-met ZDB-PUB-081203-18; (disrupted) AB + MO1-met ZDB-PUB-081203-18; (disrupted) AB + MO4-met ZDB-PUB-081203-18; 2 more
- ilf2 (interleukin enhancer binding factor 2): (delayed) WT + CRISPR2-ilf2 ZDB-PUB-200728-16
- akap12b (A-kinase anchoring protein 12b): (disrupted) WIK/AB + MO2-akap12b ZDB-PUB-070629-13
- utp3 (UTP3 small subunit processome component): (delayed) utp3<zju8/zju8> ZDB-PUB-190219-8
- nos1 (nitric oxide synthase 1 (neuronal)): (decreased process quality) WT + MO1-nos1 ZDB-PUB-140303-23
- mtch2 (mitochondrial carrier homolog 2): (disrupted) AB + MO2-mtch2 ZDB-PUB-160729-2; (disrupted) AB + MO1-mtch2 ZDB-PUB-160729-2
- supv3l1 (SUV3-like helicase): (disrupted) supv3l1<vu497Gt/vu497Gt> ZDB-PUB-120822-37
- mgaa (MAX dimerization protein MGA a): (disrupted) s854Tg + MO1-mgaa ZDB-PUB-100105-40
- hhex (hematopoietically expressed homeobox): (disrupted) as3Tg + MO1-hhex ZDB-PUB-030319-9
- tbxta (T-box transcription factor Ta): (process quality) AB + MO2-tbxta ZDB-PUB-170629-1
- hnf1ba (HNF1 homeobox Ba): (disrupted) hnf1ba<hi2169Tg/hi2169Tg> ZDB-PUB-080722-19; (disrupted) hnf1ba<hi548Tg/hi548Tg> ZDB-PUB-011214-8
- ppp1r12a (protein phosphatase 1, regulatory subunit 12A): (disrupted) ppp1r12a<sq181/sq181> (AB) ZDB-PUB-080915-1; (disrupted) ppp1r12a<hi2653Tg/hi2653Tg> ZDB-PUB-080915-1; (disrupted) ppp1r12a<sq181/sq181>; ppp1r12a<hi2653Tg/hi2653Tg> (AB) ZDB-PUB-080915-1; 1 more
- dnmt1 (DNA methyltransferase 1): (process quality) dnmt1<rj794/rj794> (TU) ZDB-PUB-150418-1
- snx7 (sorting nexin 7): (disrupted) TL + MO1-snx7 ZDB-PUB-120111-8; (decreased rate) TL + MO1-snx7 ZDB-PUB-120111-8
- bms1 (BMS1 ribosome biogenesis factor): (disrupted) bms1<sq163/sq163> ZDB-PUB-121010-24; (disrupted) WT + MO1-bms1 ZDB-PUB-121010-24
- hdac3 (histone deacetylase 3): (paedomorphic growth) gz15Tg + MO1-hdac3 ZDB-PUB-080331-6; (paedomorphic growth) WT + MO1-hdac3 ZDB-PUB-080331-6
- uhrf1 (ubiquitin-like with PHD and ring finger domains 1): (process quality) uhrf1<hi272Tg>; gz15aTg ZDB-PUB-150108-8
- nup62l (nucleoporin 62 like): (process quality) AB + MO2-nup62l ZDB-PUB-150122-7
- ruvbl2 (RuvB-like AAA ATPase 2): (disrupted) ruvbl2<fw039k/fw039k> ZDB-PUB-021204-1
- wnt2 (wingless-type MMTV integration site family member 2): (having decreased processual parts cell population proliferation) s854Tg + MO3-wnt2 ZDB-PUB-110721-9; (having decreased processual parts cell population proliferation) jh1Tg + MO3-wnt2 ZDB-PUB-110721-9
- dre-mir-462 (microRNA 462): (disrupted) AB + MO1-dre-mir-462 ZDB-PUB-200403-150
- grna (granulin a): (disrupted) zf235Tg + MO5-grna + MO6-grna ZDB-PUB-101027-24; (disrupted) WT + MO5-grna + MO6-grna ZDB-PUB-101027-24
- slc8a4a (solute carrier family 8 member 4a): (disrupted) TL + MO2-slc8a4a ZDB-PUB-070504-2; (disrupted) TL + MO1-slc8a4a ZDB-PUB-070504-2
- tbx16 (T-box transcription factor 16): (decreased occurrence) AB + MO3-tbx16 ZDB-PUB-170629-1; (process quality) AB + MO3-tbx16 ZDB-PUB-170629-1
- bmp2a (bone morphogenetic protein 2a): (decreased process quality) WT + MO3-bmp2a ZDB-PUB-120430-10
- nup54 (nucleoporin 54): (process quality) AB + MO1-nup54 ZDB-PUB-150122-7
- smo (smoothened, frizzled class receptor): (disrupted) smo<hi1640Tg/hi1640Tg>; zf5Tg ZDB-PUB-080421-3; (process quality) smo<b641/b641> (AB) ZDB-PUB-010905-3
- cse1l (chromosome segregation 1 like): (arrested) cse1l<s866/s866>; gz15Tg ZDB-PUB-101018-11
- xbp1 (X-box binding protein 1): (disrupted) as3Tg + MO1-xbp1 ZDB-PUB-030319-9
- fhl1b (four and a half LIM domains 1b): (decreased occurrence) WT + MO1-fhl1b + MO2-fhl1b ZDB-PUB-160205-2; (decreased occurrence) s870Tg + MO1-fhl1b + MO2-fhl1b ZDB-PUB-160205-2; (decreased occurrence) zf5Tg + MO1-fhl1b + MO2-fhl1b ZDB-PUB-160205-2
- her5 (hairy-related 5): (disrupted) WT + MO1-her5 ZDB-PUB-080414-12
- foxa2 (forkhead box A2): (disrupted) gz2Tg; gz4Tg; m1018Tg + MO1-foxa2 ZDB-PUB-080414-12
- irf2bp2a (interferon regulatory factor 2 binding protein 2a): (disrupted) irf2bp2a<zf3610/zf3610> ZDB-PUB-220611-17; (disrupted) WT + MO1-irf2bp2a ZDB-PUB-220611-17
- selenoh (selenoprotein H): (disrupted) AB + MO1-selenoh ZDB-PUB-160903-3; (disrupted) selenoh<hi2737Tg/hi2737Tg> ZDB-PUB-160903-3
- rbp4 (retinol binding protein 4, plasma): (disrupted) WT + MO2-rbp4 ZDB-PUB-071023-20
- rbm19 (RNA binding motif protein 19): (process quality) rbm19<fw07g/fw07g> (TL) ZDB-PUB-030728-19
- utp25 (UTP25 small subunit processor component): (disrupted) utp25<hi429Tg/hi429Tg> ZDB-PUB-130423-18
- wnt2bb (wingless-type MMTV integration site family, member 2Bb): (disrupted) s870Tg + MO1-wnt2bb ZDB-PUB-110511-16; (having decreased processual parts cell population proliferation) wnt2bb<s404/s404>; gz2Tg; gz4Tg; s854Tg ZDB-PUB-110721-9; (disrupted) wnt2bb<s403/s403> ZDB-PUB-120209-10; 6 more
- med12 (mediator complex subunit 12): (disrupted) med12<s435/s435> ZDB-PUB-080414-12; (disrupted) med12<s432/s432> ZDB-PUB-080414-12; (disrupted) med12<s435/s435>; s854Tg ZDB-PUB-080414-12
- invs (inversin): (disrupted) WT + MO2-invs ZDB-PUB-100518-7

Further genes annotated to more specific terms (63):
- add3a (adducin 3 (gamma) a)
- ahcy (adenosylhomocysteinase)
- ankrd6b (ankyrin repeat domain 6b)
- apc (APC regulator of WNT signaling pathway)
- apela (apelin receptor early endogenous ligand)
- apln (apelin)
- aplnra (apelin receptor a)
- aplnrb (apelin receptor b)
- arf6a (ARF GTPase 6a)
- arf6b (ARF GTPase 6b)
- atp6ap1b (ATPase H+ transporting accessory protein 1b)
- atp6ap2 (ATPase H+ transporting accessory protein 2)
- atp6v0d1 (ATPase H+ transporting V0 subunit d1)
- atp6v1aa (ATPase H+ transporting V1 subunit Aa)
- bbs1 (Bardet-Biedl syndrome 1)
- camk2a (calcium/calmodulin dependent protein kinase II alpha)
- camk2b2 (calcium/calmodulin dependent protein kinase II beta 2)
- camk2g1 (calcium/calmodulin dependent protein kinase II gamma 1)
- cay
- cfap298 (cilia and flagella associated protein 298)
- cftr (CF transmembrane conductance regulator)
- cxcl12b (C-X-C motif chemokine ligand 12b)
- cxcr4a (C-X-C motif chemokine receptor 4a)
- daw1 (dynein assembly factor with WD repeats 1)
- dcdc2b (doublecortin domain containing 2B)
- dld (deltaD)
- dnaaf4 (dynein axonemal assembly factor 4)
- dnah7 (dynein, axonemal, heavy chain 7)
- dnmt3bb.1 (DNA methyltransferase 3 beta, tandem duplicate b.1)
- fgf4 (fibroblast growth factor 4)
- fgfr2 (fibroblast growth factor receptor 2)
- flna (filamin A, alpha (actin binding protein 280))
- gfer (growth factor, augmenter of liver regeneration (ERV1 homolog, S. cerevisiae))
- glis2b (GLIS family zinc finger 2b)
- gmnn (geminin DNA replication inhibitor)
- gon4lb (gon-4 like b)
- gpr22a (G protein-coupled receptor 22a)
- jazf1b (JAZF zinc finger 1b)
- kif7 (kinesin family member 7)
- kmt2d (lysine methyltransferase 2D)
- lamb1a (laminin subunit beta 1a)
- mir122 (microRNA 122)
- mpi (mannose phosphate isomerase)
- myo1d (myosin 1D)
- nphp4 (nephronophthisis 4)
- nudcd2 (NudC domain containing 2)
- pdx1 (pancreatic and duodenal homeobox 1)
- prickle1a (prickle homolog 1a)
- rab23 (RAB23, member RAS oncogene family)
- rab35b (RAB35, member RAS oncogene family b)
- rargb (retinoic acid receptor, gamma b)
- rfx2 (regulatory factor X, 2 (influences HLA class II expression))
- rock2b (rho-associated, coiled-coil containing protein kinase 2b)
- rou
- septin6 (septin 6)
- setdb2 (SET domain bifurcated histone lysine methyltransferase 2)
- sox9b (SRY-box transcription factor 9b)
- spaw (southpaw)
- trib3 (tribbles pseudokinase 3)
- tspan4a (tetraspanin 4a)
- tspan6 (tetraspanin 6)
- vangl2 (VANGL planar cell polarity protein 2)
- zeb2b (zinc finger E-box binding homeobox 2b)
